Organism: Mus musculus
Source: TFLink, small- and large-scale evidence (part 3 of 5)

Targets, continued:
Hvcn1, Hyal1, Hyal2, Hyal3, Hycc1, Hycc2, Hyi, Hykk, Hyls1, Hyou1, Hypk, Iah1, Iars1, Iars2, Iba57, Ibtk, Ica1, Icam1, Icam2, Icam5, Ice1, Ice2, Icmt, Icosl, Id1,
Id2, Id3, Id4, Ide, Idh1, Idh2, Idh3a, Idh3b, Idh3g, Idi1, Idnk, Ido1, Ido2, Ids, Idua, Ier2, Ier3, Ier3ip1, Ier5, Ier5l, Iffo1, Iffo2, Ifi203, Ifi204, Ifi205,
Ifi206, Ifi207, Ifi211, Ifi27, Ifi27l2a, Ifi27l2b, Ifi30, Ifi35, Ifi47, Ifih1, Ifit1, Ifit1bl1, Ifit1bl2, Ifit2, Ifit3, Ifit3b, Ifitm1, Ifitm10, Ifitm2, Ifitm3, Ifitm5, Ifnar1, Ifnar2, Ifngr1, Ifngr2,
Ifnl3, Ifnlr1, Ifrd1, Ifrd2, Ift122, Ift140, Ift172, Ift20, Ift22, Ift25, Ift27, Ift38, Ift43, Ift46, Ift52, Ift54, Ift56, Ift57, Ift70a1, Ift70b, Ift74, Ift80, Ift81, Ift88, Iftap,
Igbp1, Igdcc3, Igdcc4, Igf1, Igf1r, Igf2bp1, Igf2bp2, Igf2r, Igfals, Igfbp1, Igfbp2, Igfbp3, Igfbp4, Igfbp5, Igfbp6, Igfbp7, Igfn1, Ighg2b, Ighmbp2, Ighv1-76, Ighv10-1, Ighv8-12, Igkc, Igkv1-35, Igkv4-58,
Igkv4-62, Igkv4-63, Igkv4-71, Igkv4-81, Iglc1, Iglon5, Igsf10, Igsf11, Igsf3, Igsf5, Igsf8, Igsf9, Igsf9b, Igtp, Ihh, Iigp1, Iigp1c, Ik, Ikbip, Ikbkb, Ikbke, Ikbkg, Ikzf2, Ikzf3, Ikzf4,
Ikzf5, Il10ra, Il10rb, Il11, Il11ra1, Il12a, Il12b, Il12rb1, Il13ra1, Il13ra2, Il15, Il15ra, Il16, Il17b, Il17c, Il17d, Il17ra, Il17rb, Il17rc, Il17rd, Il17re, Il18bp, Il18rap, Il1r1, Il1r2,
Il1rap, Il1rl1, Il1rl2, Il1rn, Il20rb, Il22ra1, Il27ra, Il2ra, Il31, Il31ra, Il33, Il34, Il36a, Il36b, Il3ra, Il4i1, Il4ra, Il6, Il6ra, Il6st, Il7, Ildr2, Ilf2, Ilf3, Ilk,
Ilkap, Ilrun, Immp1l, Immp2l, Immt, Imp3, Imp4, Impa1, Impa2, Impact, Impdh1, Impdh2, Impg2, Ina, Inafm1, Inafm2, Inava, Inca1, Incenp, Inf2, Ing1, Ing2, Ing3, Ing4, Ing5,
Inha, Inhba, Inhbb, Inhbe, Inhca, Inip, Inka1, Inka2, Inmt, Ino80, Ino80b, Ino80c, Ino80d, Ino80e, Inpp1, Inpp4a, Inpp4b, Inpp5a, Inpp5b, Inpp5d, Inpp5e, Inpp5f, Inpp5j, Inpp5k, Inppl1,
Ins2, Insc, Insig1, Insig2, Insl6, Insm1, Insr, Insrr, Insyn1, Insyn2b, Ints1, Ints10, Ints11, Ints12, Ints13, Ints14, Ints2, Ints3, Ints4, Ints5, Ints6, Ints6l, Ints7, Ints8, Ints9,
Intu, Invs, Ip6k1, Ip6k2, Ipmk, Ipo11, Ipo13, Ipo4, Ipo5, Ipo7, Ipo8, Ipo9, Ipp, Ippk, Iqank1, Iqcb1, Iqcc, Iqce, Iqcg, Iqch, Iqck, Iqgap1, Iqgap2, Iqgap3, Iqsec1,
Iqsec2, Iqub, Irag1, Irag2, Irak1, Irak1bp1, Irak2, Irak3, Irak4, Ireb2, Irf1, Irf2, Irf2bp1, Irf2bp2, Irf2bpl, Irf3, Irf4, Irf5, Irf6, Irf7, Irf8, Irf9, Irgm1, Irgm2, Irgq,
Irs1, Irs2, Irs3, Irs4, Irx2, Irx3, Irx5, Isca1, Isca2, Iscu, Isg15, Isg20, Isg20l2, Isl1, Isl2, Islr, Islr2, Ism1, Isoc1, Isoc2a, Isoc2b, Ist1, Isy1, Isyna1, Itch,
Itfg1, Itfg2, Itga1, Itga10, Itga11, Itga2, Itga2b, Itga3, Itga4, Itga5, Itga6, Itga7, Itga8, Itga9, Itgad, Itgal, Itgav, Itgb1, Itgb1bp1, Itgb3, Itgb3bp, Itgb4, Itgb5, Itgb6, Itgb7,
Itgb8, Itgbl1, Itih1, Itih2, Itih3, Itih4, Itih5, Itm2a, Itm2b, Itm2c, Itpa, Itpk1, Itpka, Itpkb, Itpkc, Itpr1, Itpr2, Itpr3, Itprid1, Itprid2, Itprip, Itpripl1, Itpripl2, Itsn1, Itsn2,
Ivd, Ivns1abp, Iws1, Iyd, Izumo4, Jade1, Jade2, Jade3, Jag1, Jag2, Jagn1, Jak1, Jak2, Jak3, Jakmip1, Jam2, Jam3, Jarid2, Jazf1, Jcad, Jchain, Jdp2, Jhy, Jkamp, Jmjd1c,
Jmjd4, Jmjd6, Jmjd7, Jmjd8, Jmy, Josd1, Josd2, Jph1, Jph2, Jph4, Jpt1, Jpt2, Jrk, Jrkl, Jtb, Jun, Junb, Jund, Jup, Kalrn, Kank1, Kank2, Kank3, Kank4, Kansl1,
Kansl1l, Kansl2, Kansl3, Kantr, Kars1, Kash5, Kat14, Kat2a, Kat2b, Kat5, Kat6a, Kat6b, Kat7, Kat8, Katna1, Katnal1, Katnal2, Katnb1, Katnbl1, Katnip, Kazald1, Kazn, Kbtbd11, Kbtbd12, Kbtbd13,
Kbtbd2, Kbtbd3, Kbtbd4, Kbtbd6, Kbtbd7, Kbtbd8, Kcmf1, Kcna2, Kcna3, Kcna7, Kcnab1, Kcnab2, Kcnab3, Kcnb1, Kcnb2, Kcnc1, Kcnc3, Kcnd1, Kcnd2, Kcnd3, Kcne1, Kcne3, Kcne4, Kcnf1, Kcng1,
Kcng2, Kcng3, Kcng4, Kcnh1, Kcnh2, Kcnh3, Kcnh4, Kcnh5, Kcnh6, Kcnh8, Kcnip1, Kcnip2, Kcnip3, Kcnip4, Kcnj10, Kcnj11, Kcnj12, Kcnj14, Kcnj15, Kcnj16, Kcnj2, Kcnj4, Kcnj6, Kcnj8, Kcnk12,
Kcnk2, Kcnk3, Kcnk5, Kcnk6, Kcnma1, Kcnmb1, Kcnmb4, Kcnn1, Kcnn2, Kcnn3, Kcnn4, Kcnq1, Kcnq3, Kcnq4, Kcnq5, Kcnrg, Kcns2, Kcns3, Kcnt1, Kcnt2, Kcnu1, Kcp, Kctd1, Kctd10, Kctd11,
Kctd12, Kctd12b, Kctd13, Kctd14, Kctd15, Kctd17, Kctd18, Kctd19, Kctd2, Kctd20, Kctd21, Kctd3, Kctd5, Kctd6, Kctd7, Kctd8, Kctd9, Kdelr1, Kdelr2, Kdelr3, Kdf1, Kdg4, Kdm1a, Kdm1b, Kdm2b,
Kdm3a, Kdm3b, Kdm4a, Kdm4b, Kdm4c, Kdm4d, Kdm5a, Kdm5b, Kdm5c, Kdm6a, Kdm6b, Kdm7a, Kdm8, Kdr, Kdsr, Keap1, Keg1, Kera, Khdc3, Khdc4, Khdrbs1, Khdrbs2, Khdrbs3, Khk, Khnyn,
Khsrp, Kiaa0100, Kiaa0895, Kiaa1522, Kidins220, Kif11, Kif13a, Kif13b, Kif14, Kif15, Kif16b, Kif17, Kif18a, Kif18b, Kif19a, Kif1a, Kif1b, Kif1c, Kif20a, Kif20b, Kif21a, Kif21b, Kif22, Kif23, Kif24,
Kif26a, Kif26b, Kif2a, Kif2c, Kif3a, Kif3b, Kif3c, Kif4, Kif5a, Kif5b, Kif5c, Kif6, Kif7, Kif9, Kifap3, Kifbp, Kifc1, Kifc2, Kifc3, Kifc5b, Kin, Kirrel1, Kirrel3, Kiss1r, Kit,
Kitl, Kiz, Kl, Klb, Klc1, Klc2, Klc3, Klc4, Klf10, Klf11, Klf13, Klf14, Klf15, Klf16, Klf2, Klf3, Klf4, Klf5, Klf7, Klf9, Klhdc1, Klhdc10, Klhdc2, Klhdc3, Klhdc4,
Klhdc7a, Klhdc8a, Klhdc8b, Klhdc9, Klhl10, Klhl11, Klhl12, Klhl13, Klhl14, Klhl15, Klhl17, Klhl18, Klhl2, Klhl20, Klhl21, Klhl22, Klhl23, Klhl24, Klhl25, Klhl26, Klhl28, Klhl29, Klhl3, Klhl30, Klhl31,
Klhl32, Klhl34, Klhl35, Klhl36, Klhl38, Klhl42, Klhl7, Klhl8, Klhl9, Klk1, Klk11, Klk1b1, Klk1b11, Klk1b21, Klk1b24, Klk1b27, Klk1b4, Klk1b5, Klk6, Klkb1, Klra2, Klrg2, Klri2, Kmo, Kmt2a,
Kmt2b, Kmt2d, Kmt2e, Kmt5a, Kmt5b, Kmt5c, Kng1, Kng2, Knl1, Knop1, Knstrn, Kntc1, Kpna1, Kpna2, Kpna3, Kpna4, Kpna6, Kpnb1, Kptn, Krabd3, Kras, Krcc1, Kremen1, Kremen2, Kri1,
Krit1, Krr1, Krt1, Krt13, Krt16, Krt18, Krt19, Krt23, Krt35, Krt39, Krt4, Krt42, Krt7, Krt73, Krt79, Krt8, Krt80, Krt83, Krt86, Krtap1-5, Krtap12-23, Krtap16-1, Krtap19-5, Krtap2-20, Krtap26-1,
Krtap4-25, Krtap5-3, Krtap5-5, Krtap6-6, Krtcap2, Krtcap3, Ksr1, Ksr2, Kti12, Ktn1, Kxd1, Ky, Kyat1, Kyat3, Kynu, L1cam, L2hgdh, L3hypdh, L3mbtl1, L3mbtl2, L3mbtl3, Lacc1, Lactb, Lactb2, Lad1,
Lag3, Lage3, Lalba, Lama1, Lama2, Lama3, Lama4, Lama5, Lamb1, Lamb2, Lamb3, Lamc1, Lamc2, Lamc3, Lamp1, Lamp2, Lamp5, Lamtor1, Lamtor2, Lamtor3, Lamtor4, Lamtor5, Lancl1, Lancl2, Lancl3,
Lao1, Lap3, Laptm4a, Laptm4b, Laptm5, Large1, Large2, Larp1, Larp1b, Larp4, Larp4b, Larp6, Larp7, Lars1, Lars2, Las1l, Lasp1, Lats1, Lats2, Lax1, Layn, Lbh, Lbhd1, Lbhd2, Lbp,
Lbr, Lca5, Lca5l, Lcat, Lce1f, Lck, Lclat1, Lcmt1, Lcmt2, Lcn2, Lcn5, Lcn6, Lcn9, Lcor, Lcorl, Lcp1, Lctl, Ldaf1, Ldah, Ldb1, Ldb2, Ldb3, Ldha, Ldhb, Ldhd,
Ldlr, Ldlrad3, Ldlrad4, Ldlrap1, Leap2, Lect2, Lef1, Lefty1, Lekr1, Lemd1, Lemd2, Lemd3, Lenep, Leng1, Leng8, Leng9, Leo1, Lep, Lepr, Leprot, Leprotl1, Letm1, Letm2, Letmd1, Lfng,
Lgals1, Lgals12, Lgals2, Lgals3, Lgals3bp, Lgals4, Lgals7, Lgals8, Lgals9, Lgalsl, Lgi1, Lgi2, Lgi3, Lgi4, Lgmn, Lgr4, Lgr5, Lgr6, Lhcgr, Lhfpl2, Lhfpl3, Lhfpl5, Lhfpl6, Lhfpl7, Lhpp,
Lhx1, Lhx2, Lhx3, Lhx4, Lhx8, Lhx9, Lias, Liat1, Lif, Lifr, Lig1, Lig3, Lig4, Lilrb4a, Lilrb4b, Lima1, Limch1, Limd1, Limd2, Limk1, Limk2, Lims1, Lims2, Lin37, Lin52,
Lin54, Lin7b, Lin7c, Lin9, Lingo1, Lingo2, Lingo3, Lins1, Lipa, Lipc, Lipe, Lipg, Lipt1, Lipt2, Litaf, Lix1, Lix1l, Llgl1, Llgl2, Llph, Lman1, Lman2, Lman2l, Lmbr1, Lmbr1l,
Lmbrd1, Lmbrd2, Lmcd1, Lmf1, Lmf2, Lmln, Lmna, Lmnb1, Lmnb2, Lmntd1, Lmo1, Lmo2, Lmo3, Lmo4, Lmo7, Lmod1, Lmtk2, Lmtk3, Lmx1a, Lnpep, Lnpk, Lnx1, Lnx2, Lonp1, Lonp2,
Lonrf1, Lonrf2, Lonrf3, Lox, Loxl1, Loxl3, Loxl4, Lpar1, Lpar2, Lpar3, Lpar4, Lpar6, Lpcat1, Lpcat2, Lpcat3, Lpcat4, Lpgat1, Lpin1, Lpin2, Lpin3, Lpl, Lpo, Lpp, Lrat, Lratd1,
Lratd2, Lrba, Lrch1, Lrch2, Lrch3, Lrch4, Lrfn1, Lrfn2, Lrfn3, Lrfn4, Lrg1, Lrguk, Lrif1, Lrig1, Lrig2, Lrig3, Lrmda, Lrp1, Lrp10, Lrp11, Lrp12, Lrp2bp, Lrp3, Lrp4, Lrp5,
Lrp6, Lrp8, Lrpap1, Lrpprc, Lrr1, Lrrc1, Lrrc10b, Lrrc14, Lrrc14b, Lrrc15, Lrrc17, Lrrc18, Lrrc2, Lrrc20, Lrrc23, Lrrc24, Lrrc26, Lrrc27, Lrrc28, Lrrc34, Lrrc36, Lrrc38, Lrrc39, Lrrc3c, Lrrc4,
Lrrc40, Lrrc41, Lrrc42, Lrrc45, Lrrc46, Lrrc47, Lrrc49, Lrrc4b, Lrrc4c, Lrrc51, Lrrc52, Lrrc56, Lrrc57, Lrrc58, Lrrc59, Lrrc61, Lrrc63, Lrrc7, Lrrc71, Lrrc73, Lrrc74b, Lrrc75a, Lrrc75b, Lrrc8a, Lrrc8b,
Lrrc8c, Lrrc8d, Lrrc8e, Lrrc9, Lrrcc1, Lrrfip1, Lrrfip2, Lrriq3, Lrriq4, Lrrk1, Lrrk2, Lrrn1, Lrrn2, Lrrn3, Lrrn4cl, Lrrtm1, Lrsam1, Lrtm1, Lrtm2, Lrwd1, Lsamp, Lsg1, Lsm1, Lsm10, Lsm11,
Lsm12, Lsm14a, Lsm14b, Lsm2, Lsm3, Lsm4, Lsm5, Lsm6, Lsm7, Lsm8, Lsmem1, Lsp1, Lsr, Lss, Lst1, Lta4h, Ltb4r2, Ltbp1, Ltbp2, Ltbp4, Ltbr, Ltf, Ltk, Ltn1, LTO1,
Ltv1, Luc7l, Luc7l2, Luc7l3, Lum, Lurap1, Lurap1l, Luzp1, Lxn, Ly6a, Ly6d, Ly6e, Ly6g5c, Ly6g6c, Ly6g6d, Ly6g6e, Ly6h, Ly6i, Ly6k, Ly6l, Ly75, Ly96, Lyar, Lyn, Lynx1,
Lypd3, Lypd6, Lypd6b, Lypd8, Lypd8l, Lypla1, Lypla2, Lyplal1, Lyrm1, Lyrm2, Lyrm4, Lyrm7, Lyrm9, Lyset, Lysmd1, Lysmd2, Lysmd3, Lysmd4, Lyst, Lyzl4, Lyzl6, Lzic, Lztfl1, Lztr1, Lzts1,
Lzts2, Lzts3, M1ap, M6pr, Mab21l3, Mab21l4, Macf1, Macir, Maco1, Macrod1, Macrod2, Macroh2a1, Mad1l1, Mad2l1, Mad2l1bp, Mad2l2, Madcam1, Madd, Maea, Maf, Maf1, Mafa, Mafb, Maff, Mafg,
Mafk, Mageb3, Maged1, Maged2, Magee1, Mageh1, Magi1, Magi2, Magi3, Magix, Magoh, Magohb, Magt1, Maip1, Mak, Mak16, Mal, Mal2, Mall, Malsu1, Malt1, Mamdc2, Mamdc4, Maml1, Maml2,
Maml3, Mamld1, Mamstr, Man1a, Man1a2, Man1b1, Man1c1, Man2a1, Man2a2, Man2b1, Man2b2, Man2c1, Manba, Manbal, Manea, Maneal, Manf, Mansc1, Mansc4, Maoa, Maob, Map10, Map1a, Map1b, Map1lc3a,
Map1lc3b, Map1s, Map2, Map2k1, Map2k2, Map2k3, Map2k4, Map2k5, Map2k6, Map2k7, Map3k1, Map3k10, Map3k11, Map3k12, Map3k14, Map3k15, Map3k2, Map3k20, Map3k21, Map3k3, Map3k4, Map3k5, Map3k6, Map3k7, Map3k7cl,
Map3k8, Map3k9, Map4, Map4k1, Map4k2, Map4k3, Map4k4, Map4k5, Map6, Map6d1, Map7, Map7d1, Map7d3, Map9, Mapda, Mapk1, Mapk10, Mapk11, Mapk12, Mapk13, Mapk14, Mapk15, Mapk1ip1, Mapk1ip1l, Mapk3,
Mapk4, Mapk6, Mapk7, Mapk8, Mapk8ip1, Mapk8ip2, Mapk8ip3, Mapk9, Mapkap1, Mapkapk2, Mapkapk3, Mapkapk5, Mapkbp1, Mapre1, Mapre2, Mapre3, Mapt, Marchf10, Marchf2, Marchf3, Marchf4, Marchf5, Marchf6, Marchf7, Marchf8,
Marchf9, Marcks, Marcksl1, Marf1, Mark1, Mark2, Mark3, Mark4, Mars1, Mars2, Marveld1, Marveld2, Marveld3, Maskbp3, Masp1, Mast1, Mast2, Mast3, Mast4, Mastl, Mat1a, Mat2a, Mat2b, Matcap1, Matk,
Matn2, Matn3, Matn4, Matr3, Mau2, Mavs, Max, Mb21d2, Mbd2, Mbd3, Mbd4, Mbd5, Mbd6, Mbip, Mbl1, Mbl2, Mblac1, Mblac2, Mbnl1, Mbnl2, Mboat1, Mboat2, Mboat7, Mbp, Mbtd1,
Mbtps1, Mbtps2, Mc1r, Mc5r, Mcam, Mcat, Mcc, Mccc1, Mccc2, Mcee, Mcf2, Mcf2l, Mcfd2, Mchr1, Mcl1, Mcm10, Mcm2, Mcm3, Mcm3ap, Mcm4, Mcm6, Mcm7, Mcm8, Mcm9, Mcmbp,
Mcoln1, Mcoln2, Mcph1, Mcrip1, Mcrip2, Mcrs1, Mctp1, Mctp2, Mcts1, Mcts2, Mcu, Mcub, Mcur1, Mdc1, Mdfi, Mdfic, Mdga1, Mdh1, Mdh1b, Mdh2, Mdk, Mdm2, Mdm4, Mdn1, Mdp1,
Me1, Me2, Me3, Mea1, Meaf6, Meak7, Mecom, Mecp2, Mecr, Med1, Med10, Med11, Med12, Med12l, Med13, Med13l, Med14, Med15, Med16, Med17, Med18, Med19, Med20, Med21, Med22,
Med24, Med25, Med26, Med27, Med28, Med29, Med30, Med31, Med4, Med6, Med7, Med8, Med9, Medag, Mef2a, Mef2b, Mef2c, Mef2d, Megf10, Megf11, Megf6, Megf8, Megf9, Meig1, Meiob,
Meiosin, Meis1, Meis2, Meis3, Meltf, Memo1, Men1, Meox1, Mepce, Mertk, Mesd, Mesp2, Mest, Metap1, Metap1d, Metap2, Methig1, Metrn, Metrnl, Mettl1, Mettl13, Mettl14, Mettl15, Mettl16, Mettl17,
Mettl18, Mettl2, Mettl21a, Mettl21c, Mettl22, Mettl23, Mettl24, Mettl25, Mettl25b, Mettl26, Mettl27, Mettl28, Mettl3, Mettl4, Mettl5, Mettl6, Mettl8, Mettl9, Mex3a, Mex3b, Mex3c, Mex3d, Mfap1a, Mfap1b, Mfap2,
Mfap3, Mfap3l, Mfap4, Mfap5, Mff, Mfge8, Mfhas1, Mfn1, Mfn2, Mfng, Mfsd1, Mfsd11, Mfsd12, Mfsd2a, Mfsd2b, Mfsd6, Mfsd6l, Mfsd8, Mga, Mgam, Mgarp, Mgat1, Mgat2, Mgat3, Mgat4a,
Mgat4b, Mgat5, Mgat5b, Mgll, Mgme1, Mgmt, Mgp, Mgrn1, Mgst1, Mgst2, Mgst3, Mia2, Mia3, Mib1, Mib2, Mical1, Mical2, Mical3, Micall1, Micall2, Micos10, Micos13, Micu1, Micu2, Micu3,
Mid1, Mid1ip1, Mid2, Mideas, Midn, Mief1, Mief2, Mien1, Mier1, Mier2, Mier3, Mif, Mif4gd, Miga1, Miga2, Miip, Mill1, Mill2, Milr1, Mims1, Mims2, Minar1, Minar2, Mindy1, Mindy2,
Mindy3, Mindy4, Mink1, Minpp1, Mios, Miox, Mip, Mipep, Mipol1, Mis12, Mis18a, Mis18bp1, Misfa, Misp, Misp3, Mitd1, Mitf, Mix23, Mixl1, Mki67, Mkks, Mkln1, Mknk1, Mknk2, Mkrn1,
Mkrn2, Mkrn2os, Mkrn3, Mks1, Mkx, Mlec, Mlf1, Mlf2, Mlh1, Mlh3, Mlip, Mlkl, Mllt1, Mllt10, Mllt11, Mllt3, Mllt6, Mlph, Mlst8, Mlx, Mlxip, Mlxipl, Mlycd, Mmaa, Mmab,
Mmachc, Mmadhc, Mmd, Mme, Mmgt1, Mmgt2, Mmp10, Mmp11, Mmp12, Mmp14, Mmp15, Mmp16, Mmp17, Mmp19, Mmp2, Mmp21, Mmp23, Mmp24, Mmp27, Mmp28, Mmp7, Mmp9, Mms19, Mms22l, Mmut,
Mn1, Mnat1, Mnd1, Mndal, Mnmip1, Mns1, Mnt, Moap1, Mob1a, Mob1b, Mob2, Mob3a, Mob3b, Mob3c, Mob4, Mocos, Mocs1, Mocs2, Mocs3, Mogat1, Mogat2, Mogs, Mok, Mon1a, Mon1b,
Mon2, Morc2a, Morc2b, Morc3, Morc4, Morf4l1, Morf4l2, Morn1, Morn2, Morn3, Morn4, Morn5, Mosmo, Mospd1, Mospd2, Mospd3, Mov10, Moxd1, Mpc1, Mpc2, Mpdu1, Mpdz, Mpg, Mphosph10, Mphosph6,
Mphosph8, Mphosph9, Mpi, Mpig6b, Mplkip, Mpnd, Mpo, Mpp1, Mpp2, Mpp3, Mpp7, Mppe1, Mpped1, Mpped2, Mprip, Mpst, Mpv17, Mpv17l, Mpv17l2, Mpz, Mpzl1, Mpzl2, Mpzl3, Mr1, Mrap,
Mrap2, Mras, Mrc2, Mre11a, Mreg, Mrfap1, Mrgbp, Mrgpre, Mrgprf, Mri1, Mrln, Mrm1, Mrm2, Mrm3, Mrnip, Mro, Mroh1, Mroh2a, Mroh4, Mroh5, Mroh7, Mroh8, Mrpl1, Mrpl10, Mrpl11,
Mrpl12, Mrpl13, Mrpl14, Mrpl15, Mrpl16, Mrpl17, Mrpl18, Mrpl19, Mrpl2, Mrpl20, Mrpl21, Mrpl22, Mrpl23, Mrpl24, Mrpl27, Mrpl28, Mrpl3, Mrpl30, Mrpl32, Mrpl33, Mrpl34, Mrpl35, Mrpl36, Mrpl37, Mrpl38,
Mrpl39, Mrpl4, Mrpl40, Mrpl41, Mrpl42, Mrpl43, Mrpl44, Mrpl45, Mrpl46, Mrpl47, Mrpl48, Mrpl49, Mrpl50, Mrpl51, Mrpl52, Mrpl53, Mrpl54, Mrpl55, Mrpl57, Mrpl58, Mrpl9, Mrps10, Mrps11, Mrps12, Mrps14,
Mrps15, Mrps16, Mrps17, Mrps18a, Mrps18b, Mrps18c, Mrps2, Mrps21, Mrps22, Mrps23, Mrps24, Mrps25, Mrps26, Mrps27, Mrps28, Mrps30, Mrps31, Mrps33, Mrps34, Mrps35, Mrps5, Mrps6, Mrps7, Mrps9, Mrrf,
Mrs2, Mrtfa, Mrtfb, Mrto4, Ms4a18, Ms4a4d, Ms4a6b, Ms4a8a, Msantd1, Msantd2, Msantd3, Msc, Msh2, Msh3, Msh4, Msh5, Msh6, Msi1, Msi2, Msl1, Msl2, Msl3, Msl3l2, Mslnl, Msmo1,
Msmp, Msn, Msrb1, Msrb2, Msrb3, Mst1, Mst1r, Msto1, Msx1, Mt-Cyb, Mt1, Mt2, Mt3, Mta1, Mta2, Mta3, Mtap, Mtarc1, Mtarc2, Mtbp, Mtch1, Mtch2, Mtcl1, Mtcl2, Mtcp1,
Mtdh, Mterf1a, Mterf2, Mterf3, Mterf4, Mtf1, Mtf2, Mtfmt, Mtfp1, Mtfr1, Mtfr1l, Mtfr2, Mtg1, Mtg2, Mthfd1, Mthfd1l, Mthfd2, Mthfd2l, Mthfr, Mthfs, Mthfsd, Mthfsl, Mtif2, Mtif3, Mtln,
Mtm1, Mtmr1, Mtmr10, Mtmr11, Mtmr12, Mtmr14, Mtmr2, Mtmr3, Mtmr4, Mtmr6, Mtmr7, Mtmr9, Mtnap1, Mtnd1, Mtnd2, Mtnd3, Mtnd4, Mtnd4l, Mtnd5, Mtnd6, Mtnr1a, Mto1, Mtor, Mtpap, Mtpn,
Mtr, Mtres1, Mtrex, Mtrf1, Mtrf1l, Mtrr, Mtss1, Mtss2, Mttp, Mturn, Mtus1, Mtus2, Mtx1, Mtx2, Mtx3, Muc1, Muc15, Muc20, Muc6, Mucl2, Mug1, Mul1, Mus81, Mustn1, Mutyh,
Mvb12a, Mvb12b, Mvd, Mvk, Mvp, Mx1, Mx2, Mxd1, Mxd3, Mxd4, Mxi1, Mxra7, Mxra8, Myadm, Mybbp1a, Mybl2, Mybpc1, Mybpc2, Mybphl, Myc, Mycbp, Mycbp2, Mycbpap, Mycl, Mycn,
Myd88, Mydgf, Myef2, Myf5, Myg1, Myh10, Myh11, Myh14, Myh3, Myh7, Myh7b, Myh9, Myl1, Myl12a, Myl12b, Myl2, Myl3, Myl4, Myl6, Myl6b, Myl9, Mylip, Mylk, Mylk3, Mylpf,
Mynn, Myo10, Myo15b, Myo18a, Myo18b, Myo19, Myo1b, Myo1c, Myo1d, Myo1e, Myo1f, Myo1h, Myo5a, Myo5b, Myo5c, Myo6, Myo7a, Myo7b, Myo9a, Myo9b, Myocd, Myof, Myom1, Myom2, Myom3,
Myorg, Myoz2, Mypop, Myrf, Myrip, Mysm1, Myzap, Mzf1, Mzt1, Mzt2, N4bp1, N4bp2, N4bp2l1, N4bp2l2, N4bp3, Naa10, Naa12, Naa15, Naa16, Naa20, Naa25, Naa30, Naa35, Naa38, Naa40,
Naa50, Naa60, Naa80, Naaa, Naalad2, Nab1, Nab2, Nabp1, Nabp2, Naca, Nacad, Nacc1, Nacc2, Nadk, Nadk2, Nadsyn1, Nae1, Naf1, Naga, Nagk, Naglu, Nagpa, Nags, Nalf1, Nampt,
Nanos1, Nanp, Nans, Nap1l1, Nap1l3, Nap1l4, Napa, Napb, Napepld, Napg, Naprt, Narf, Nars1, Nars2, Nasp, Nat10, Nat14, Nat2, Nat8f1, Nat8f2, Nat8f4, Nat8l, Nat9, Natd1, Nav1,
Nav2, Nav3, Naxd, Naxe, Nbas, Nbdy, Nbea, Nbeal1, Nbeal2, Nbl1, Nbn, Nbr1, Ncald, Ncam1, Ncam2, Ncan, Ncapd2, Ncapg, Ncapg2, Ncaph, Ncaph2, Ncbp1, Ncbp2, Ncbp2as2, Ncbp3,
Nccrp1, Ncdn, Nceh1, Ncf2, Nck1, Nck2, Nckap1, Nckap1l, Nckap5, Nckap5l, Nckipsd, Ncln, Ncmap, Ncoa1, Ncoa2, Ncoa4, Ncoa5, Ncoa6, Ncoa7, Ncor2, Ncs1, Ncstn, Ndc1, Ndc80, Nde1,
Ndel1, Ndfip1, Ndfip2, Ndn, Ndnf, Ndor1, Ndrg1, Ndrg2, Ndrg3, Ndrg4, Ndst1, Ndst2, Ndst3, Ndufa1, Ndufa10, Ndufa11, Ndufa12, Ndufa13, Ndufa2, Ndufa3, Ndufa5, Ndufa6, Ndufa7, Ndufa8, Ndufa9,
Ndufab1, Ndufaf1, Ndufaf2, Ndufaf3, Ndufaf4, Ndufaf5, Ndufaf6, Ndufaf7, Ndufaf8, Ndufb10, Ndufb11, Ndufb2, Ndufb3, Ndufb4, Ndufb5, Ndufb6, Ndufb7, Ndufb8, Ndufb9, Ndufc1, Ndufc2, Ndufs1, Ndufs2, Ndufs3, Ndufs4,
Ndufs5, Ndufs6, Ndufs7, Ndufs8, Ndufv1, Ndufv2, Ndufv3, Neb, Nebl, Necab1, Necab2, Necab3, Necap1, Necap2, Nectin1, Nectin2, Nectin3, Nedd1, Nedd4, Nedd4l, Nedd8, Nedd9, Nefm, Negr1, Neil1,
Neil2, Neil3, Nek1, Nek11, Nek2, Nek3, Nek4, Nek5, Nek6, Nek7, Nek8, Nek9, Nelfa, Nelfb, Nelfcd, Nelfe, Nell2, Nemf, Nemp1, Nemp2, Nenf, Nes, Net1, Neu1, Neu2,
Neu3, Neurl1a, Neurl1b, Neurl2, Neurl3, Neurl4, Nexn, Nf1, Nf2, Nfam1, Nfasc, Nfat5, Nfatc2, Nfatc2ip, Nfatc3, Nfatc4, Nfe2l1, Nfe2l2, Nfe2l3, Nfia, Nfib, Nfic, Nfil3, Nfix, Nfkb1,
Nfkb2, Nfkbia, Nfkbib, Nfkbid, Nfkbie, Nfkbil1, Nfkbiz, Nfrkb, Nfs1, Nfu1, Nfx1, Nfxl1, Nfya, Nfyb, Nfyc, Ngdn, Ngef, Ngf, Ngly1, Ngrn, Nhej1, Nherf1, Nherf2, Nhlh1, Nhlrc1,
Nhlrc2, Nhlrc3, Nhlrc4, Nhp2, Nhs, Nhsl1, Nhsl2, Niban1, Niban2, Nicn1, Nicol1, Nid1, Nid2, Nif3l1, Nifk, Nim1k, Nin, Ninj1, Ninj2, Ninl, Nip7, Nipa1, Nipa2, Nipal1, Nipal2,
Nipal3, Nipal4, Nipbl, Nipsnap1, Nipsnap2, Nipsnap3b, Nisch, Nit1, Nit2, Nkain1, Nkain2, Nkain3, Nkain4, Nkap, Nkapd1, Nkapl, Nkd1, Nkd2, Nkiras1, Nkiras2, Nkpd1, Nkrf, Nktr, Nkx1-2, Nkx2-1,
Nkx6-2, Nle1, Nlgn2, Nlgn3, Nlk, Nln, Nlrc3, Nlrc5, Nlrp14, Nlrp3, Nlrp4a, Nlrx1, Nmb, Nmbr, Nmd3, Nme1, Nme2, Nme3, Nme4, Nme5, Nme6, Nme7, Nme8, Nmi, Nmnat1,
Nmnat2, Nmnat3, Nmral1, Nmrk1, Nmrk2, Nmt1, Nmt2, Nmu, Nmur2, Nnat, Nnmt, Nnt, Noa1, Noazfp, Nob1, Noc2l, Noc3l, Noc4l, Noct, Nod1, Nod2, Nog, Nol10, Nol11, Nol12,
Nol3, Nol4, Nol4l, Nol6, Nol7, Nol8, Nol9, Nolc1, Nom1, Nomo1, Nono, Nop10, Nop14, Nop16, Nop2, Nop53, Nop56, Nop58, Nop9, Nopchap1, Nos1, Nos1ap, Nos2, Nosip, Nostrin,
Notch1, Notch3, Notch4, Notum, Nova1, Nox4, Noxa1, Noxo1, Npas2, Npat, Npb, Npc1, Npc2, Npcd, Npdc1, Npepl1, Npepps, Npff, Nphp1, Nphp3, Nphp4, Npl, Nploc4, Npm1, Npm2,
Npm3, Npnt, Nppc, Npr1, Npr2, Npr3, Nprl2, Nprl3, Npsr1, Nptn, Nptx1, Nptx2, Nptxr, Npy4r, Nqo1, Nqo2, Nr0b2, Nr1d1, Nr1d2, Nr1h2, Nr1h3, Nr1h4, Nr1i2, Nr1i3, Nr2c1,
Nr2c2, Nr2c2ap, Nr2e1, Nr2f1, Nr2f2, Nr2f6, Nr3c2, Nr4a1, Nr4a2, Nr4a3, Nr6a1, Nradd, Nrarp, Nras, Nrbf2, Nrbp1, Nrbp2, Nrcam, Nrdc, Nrde2, Nrep, Nrf1, Nrg1, Nrg2, Nrg4,
Nrgn, Nrip1, Nrip2, Nrip3, Nrk, Nrm, Nrn1, Nrn1l, Nrp1, Nrp2, Nrros, Nrsn1, Nrtn, Nrxn1, Nrxn2, Nrxn3, Nsa2, Nsd1, Nsd2, Nsd3, Nsdhl, Nsf, Nsfl1c, Nsg1, Nsg2,
Nsl1, Nsmaf, Nsmce1, Nsmce2, Nsmce3, Nsmce4a, Nsmf, Nsrp1, Nsun2, Nsun3, Nsun4, Nsun5, Nsun6, Nsun7, Nt5c, Nt5c1a, Nt5c2, Nt5c3, Nt5c3b, Nt5dc1, Nt5dc2, Nt5dc3, Nt5e, Nt5m, Ntan1,
Ntaq1, Ntf3, Ntf5, Nthl1, Ntm, Ntmt1, Ntn1, Ntn3, Ntn4, Ntn5, Ntng1, Ntng2, Ntpcr, Ntrk1, Ntrk2, Ntrk3, Nuak1, Nuak2, Nub1, Nubp1, Nubp2, Nubpl, Nucb1, Nucb2, Nucks1,
Nucleolin, Nudc, Nudcd1, Nudcd2, Nudcd3, Nudt1, Nudt12, Nudt13, Nudt14, Nudt16, Nudt16l1, Nudt17, Nudt18, Nudt19, Nudt2, Nudt21, Nudt22, Nudt3, Nudt4, Nudt5, Nudt6, Nudt7, Nudt8, Nudt9, Nuf2,
Nufip1, Nufip2, Nuggc, Numa1, Numb, Numbl, Nup107, Nup133, Nup153, Nup155, Nup188, Nup205, Nup210, Nup214, Nup35, Nup37, Nup42, Nup43, Nup50, Nup54, Nup58, Nup62cl, Nup85, Nup88, Nup93,
Nupr1, Nupr2, Nus1, Nusap1, Nutf2, Nvl, Nwd1, Nxf1, Nxf2, Nxn, Nxnl1, Nxnl2, Nxpe3, Nxph2, Nxph3, Nxph4, Nxt1, Nxt2, Nyap1, Nynrin, Oacyl, Oaf, Oard1, Oas1a, Oas1b,
Oas1c, Oas1e, Oasl1, Oasl2, Oat, Oaz1, Oaz2, Oaz3, Obi1, Obsl1, Ocel1, Ociad1, Ociad2, Ocln, Ocm, Ocrl, Ocstamp, Odad1, Odad3, Odad4, Odc1, Odf2, Odf2l, Odr4, Ofd1,
Oga, Ogdh, Ogdhl, Ogfod1, Ogfod2, Ogfod3, Ogfr, Ogfrl1, Ogg1, Ogn, Ogt, Oip5, Oit3, Ola1, Olfm1, Olfml1, Olfml2a, Olfml2b, Olfml3, Olig1, Olr1, Oma1, Omd, Omp, Onecut1,
Opa1, Opa3, Opcml, Ophn1, Oplah, Opn1mw, Opn1sw, Opn3, Optc, Optn, Or10a3, Or10a3m, Or10aa1, Or10ak16, Or10j27, Or12d2, Or13c7, Or13c7d, Or14j3, Or1d2, Or1e32, Or1f19, Or2b11, Or2b6, Or2g7,
Or2j3, Or2t43, Or4a67, Or4d10b, Or4f14b, Or4g16, Or4k40, Or4n5, Or51ai2, Or51l4, Or52d3, Or52l1, Or52n5, Or52w1, Or5al7, Or5ar1, Or5g23, Or5g29, Or5p62, Or5w13, Or5w19, Or6c3b, Or6c6, Or8b43, Or8b44,
Or8k30, Or9g3, Or9m1b, Orai1, Orai2, Orai3, Orc1, Orc2, Orc3, Orc4, Orc5, Orc6, Orm1, Orm2, Orm3, Ormdl1, Ormdl2, Ormdl3, Os9, Osbp, Osbp2, Osbpl10, Osbpl11, Osbpl1a, Osbpl2,
Osbpl3, Osbpl5, Osbpl6, Osbpl7, Osbpl8, Osbpl9, Oscp1, Oser1, Osgep, Osgepl1, Osgin1, Osgin2, Osmr, Osr1, Osr2, Ost4, Ostc, Ostf1, Ostm1, Otof, Otop1, Otop2, Otos, Otub1, Otub2,
Otud1, Otud3, Otud4, Otud5, Otud6b, Otud7a, Otud7b, Otulin, Otulinl, Otx1, Ovca2, Ovgp1, Ovol1, Ovol2, Oxa1l, Oxct1, Oxld1, Oxnad1, Oxr1, Oxsm, Oxsr1, Oxt, Oxtr, P2rx2, P2rx3,
P2rx4, P2rx5, P2rx6, P2rx7, P2ry1, P2ry14, P2ry2, P2ry6, P3h1, P3h2, P3h3, P3h4, P4ha1, P4ha2, P4ha3, P4hb, P4htm, Pa2g4, Pabir1, Pabir2, Pabpc1, Pabpc4, Pabpc4l, Pabpc5, Pabpc6,
Pabpn1, Pabpn1l, Pacc1, Pacrg, Pacrgl, Pacs1, Pacs2, Pacsin1, Pacsin2, Pacsin3, Padi1, Padi2, Padi3, Padi4, Paf1, Pafah1b1, Pafah1b2, Pafah1b3, Pafah2, Pag1, Pagr1a, Pagr1b, Pah, Paics, Paip1,
Paip2, Paip2b, Pak1, Pak1ip1, Pak2, Pak3, Pak4, Pak5, Pak6, Pakap, Palb2, Pald1, Palld, Palm, Palm3, Palmd, Pals1, Pals2, Pam, Pam16, Pamr1, Pan2, Pan3, Pank1, Pank2,
Pank3, Pank4, Panx1, Paox, Papln, Papola, Papolb, Papolg, Pappa, Pappa2, Papss1, Papss2, Paqr3, Paqr4, Paqr5, Paqr6, Paqr7, Paqr8, Paqr9, Pard3, Pard3b, Pard6a, Pard6b, Pard6g, Parg,
Park7, Parl, Parm1, Parn, Parp10, Parp11, Parp12, Parp14, Parp16, Parp2, Parp3, Parp4, Parp6, Parp8, Parp9, Parpbp, Pars2, Parva, Parvb, Parvg, Pask, Pate2, Patj, Patl1, Patz1,
Pawr, Pax2, Pax5, Pax6, Pax8, Paxbp1, Paxip1, Paxx, Pbdc1, Pbk, Pbld1, Pbld2, Pbrm1, Pbx1, Pbx2, Pbx3, Pbx4, Pbxip1, Pcbd1, Pcbd2, Pcbp1, Pcbp2, Pcbp3, Pcbp4, Pcca,
Pccb, Pcdh1, Pcdh10, Pcdh11x, Pcdh12, Pcdh17, Pcdh18, Pcdh19, Pcdh7, Pcdh9, Pcdha6, Pcdhac2, Pcdhb15, Pcdhgc3, Pcdhgc4, Pced1a, Pced1b, Pcf11, Pcgf1, Pcgf2, Pcgf3, Pcgf5, Pcgf6, Pcid2, Pcif1

Transcription factor: Esr1 (estrogen receptor 1 (alpha))
